# tolerance induction (GO:0002507)

Organism: Mus musculus
Source: miEAA, GO Annotations indirect mature

microRNAs (1):
mmu-miR-210-3p
